Set: Negative Regulation of Phagocytosis (GO:0050765)
Species: Homo sapiens
Database: Enrichr library GO Biological Process 2026
Set type: genes annotated to a Gene Ontology biological process
Resource: http://www.geneontology.org/

Genes (16):
ADIPOQ APPL1 CD300A CD300LF CD47 DYSF FCGR2B HMGB1 PIP4P2 PLSCR1 PRTN3 RACK1 SIRPA SNX3 SYT11 TLR2
